ZNF680 (zinc finger protein 680)
Homo sapiens, TFLink, small- and large-scale evidence

Targets (686):
LFNG, KDM5A, DDIT4, GIT2, UTP14C, GTF2F1, FAM151B, FHIP1A, CREB5, YAP1, PABIR3, SSBP1, RNF207, BCL6B, TMEM41A, GFOD1, AHI1, RABGAP1L, MED6, TTC1, FSTL1, ABCA8, SLC25A12, SLC25A37, TRAF3IP3,
SPSB1, RRAS2, SLC22A11, BRAT1, ZMYM4, SCN3B, ALG6, EGFLAM, FTCD, ATP5MC3, PKD1L2, VPS51, TMEM242, FRMD4A, LY6K, TDP1, TBCCD1, ARK2N, TRIM11, TNS2, YIPF4, KMT2D, PCLAF, DCTN6, BOLA1,
ANTKMT, WDR11, MORF4L2, SCFD1, TAF1, ARAP3, ZNF461, SPATS2, BLVRB, ZNF181, CCT8, HMGN4, GOLM2, YWHAZ, NUP107, AP4S1, LAS1L, MFSD6, TUBGCP3, ALG10B, NOL6, SIPA1, FUNDC1, ITGB4, A1BG,
SORT1, PIPOX, TBX18, MTR, RHOBTB3, PHACTR3, TELO2, PMS1, P3H4, FRA10AC1, ZNF442, SYT4, EIF4A3, REXO4, LTN1, AARS2, SMG8, SPATA1, TACO1, ZNF736, C17orf75, ANKRD36, FES, ZNF879, MED23,
SPIDR, WDR19, OCIAD1, GLDC, HEXIM2, MTERF1, MADD, SMARCD2, CACNA2D1, DNPEP, JMJD7, OTUD6A, PEX3, TMEM38B, MT-ND4L, CELSR1, MPLKIP, QSER1, MYO15A, CTNNA1, UCP2, DNAAF1, B4GAT1, TBC1D22A, CYP2A6,
PPM1J, MED21, SFRP2, BBS1, SLC16A12, THAP10, PPP1R14C, SPEG, PAFAH2, LETM2, CD247, CHD3, VAV3, SLC9A1, KMT5C, HNRNPL, DRC2, GPX3, EMSY, PGK1, CTTNBP2NL, ARF1, JMJD4, ZNF573, TOR1AIP1,
TFE3, PFKM, PLEKHM3, BEST3, HNRNPH1, NOLC1, ZNHIT1, ZMYND8, CDC42SE1, TMEM181, PITPNM3, IFTAP, H2BC4, PLEKHA2, LARP4, SDCCAG8, STK3, NME1, DUSP7, GPR137, CD160, DONSON, GAFA3, OCEL1, C8orf44,
ZNF282, PLCB4, H4C1, AP1S3, IPO4, ZNF772, ABCA9, PDZD8, CDK5RAP1, ALG10, SNAP47, COA6, BBLN, CBX1, MRPS30, ABTB3, ABLIM1, CCDC149, STAT3, DCAF8, RMDN3, SOD1, ZNF570, BMF, HSD17B11,
B4GALT6, PLCXD1, DRAM2, LRRC45, LAMTOR4, AURKB, ZNF875, CLTC, HSDL1, MYLK3, CELSR3, RFTN1, BRD2, PSMA2, ZNF609, PIGM, MMACHC, TRIM44, FRMD7, LRRC49, USP30, ZNF445, FNDC3A, VBP1, PPP1R3D,
RUNX1, ST7L, DMAP1, SEC24A, ATP11C, KHSRP, FYN, LGALS1, ORMDL1, ADAR, MINDY3, ZNF318, SAMD4B, BAD, DCLRE1C, BCLAF3, NME9, CACNA2D3, PCGF3, NAGPA, ELAVL2, PAN2, MRPL39, RGMB, ZBTB35,
ADPRHL1, TMEM101, GNG4, HERC4, RACGAP1, TPD52, ZNF227, POU2F2, COL1A2, TMEM63C, ANAPC5, THOC5, SPTBN4, MXI1, HELZ, CWC27, UNC80, NHSL2, NEMF, HUWE1, EFCAB7, ZNF780B, PPP1R11, GRAMD2B, SNU13,
MYO1C, FBXO46, ADAP2, DAGLB, TTC3, ZNF638, PLCE1, NUB1, BEND6, LYPLA2, SLC35A3, SLC24A1, CCDC39, SNRNP200, SREK1IP1, P4HTM, NCKAP5L, DDX50, SBF2, RAVER2, KCNK1, SNRNP27, EXD3, ZNF569, SEMA5B,
IL23A, RAD51, KRT36, PWWP3A, ZNF829, BDNF, ARL6IP5, ADAT2, NUF2, CENPK, SYCE2, FBXW7, PSME1, TLX1, MFAP3, FAM114A2, MTA3, ABR, MTO1, REPS1, TAF9, ALDOA, CAMK2D, SNF8, TPMT,
ENPP3, CEP170, ARID5B, RASSF4, HMBOX1, H2BC1, ANKRD40, ZNF274, MT-ND4, CERS6, TMEM184C, MUC1, PSORS1C1, IER2, MC1R, TMBIM6, SLFN12, TRIM38, PRKG1, RAD54L, CTNNA3, ATP6V0A1, MYCBP2, RND2, NUDT6,
H2BC12, KDM3B, PFN2, KIF2A, THAP4, SLMAP, LEKR1, DNA2, UACA, INTS14, TRIM25, ITGB3BP, THG1L, ERVMER34-1, NLGN1, SCGN, ATP2B4, PSMD3, NFATC4, RAPGEF2, CEPT1, MMUT, INKA2, CCDC77, KCNS3,
AFG2A, ZNF212, CWC25, SIPA1L3, ZFHX2, FNIP2, RAI14, UBE2B, CENPX, LIPA, ACE, ABCB10, CWF19L1, TBC1D14, TEFM, OAT, ABCC8, NOXA1, LRFN3, AURKAIP1, H2BC13, BCL11B, PCDHGA8, PAXBP1, ARHGAP30,
TIPIN, ZSCAN5A, EPHX4, NAT1, DDX54, ISL2, ST8SIA2, SCAMP3, SSTR5, ENKD1, ALDH7A1, ZNF793, DNAJB11, LSG1, RBM14, CERCAM, RALGDS, DBF4B, BNIP3L, MCF2, MAN2A1, TIPARP, ZNF567, SDC4, SCAF11,
TASOR2, RGS5, DEK, MT-ND5, AGMAT, ARHGAP32, IL1RAP, NSA2, RCAN1, SMG7, KATNB1, CASTOR3P, TRIM15, PIK3R4, MGAT4A, OGG1, ARL14EP, UXT, SLC27A6, NBN, TIAL1, SYDE2, ECI1, USP47, PFDN1,
PLEKHG2, WDR87, ZNF530, TSLP, COX16, TCEAL1, BSDC1, CARMIL1, LTBP4, SPOPL, BEX3, ANGPTL6, PLAAT5, SKAP2, GRB2, SFXN1, TM2D1, RUNDC3B, KDM4A, CBLN3, PNRC1, RPL27, KLHL7, SUGCT, NEU1,
MYL6, CPAP, SESN1, PHF23, NSRP1, ERV3-1, FKBP10, DHX16, CENPQ, TOP3B, TNFSF11, GLI1, CCDC74A, H2BC26, ZNF117, COL4A5, LRRC27, PLD1, GDF5, RPL26L1, UCHL5, TULP3, ARRDC3, HLA-DOA, FCHO2,
SCAMP2, TASP1, ZNF704, TXNIP, FRS3, STX18, HHAT, STAT1, RNF122, SIKE1, MYPN, ASAH1, CCDC163, VKORC1, ZNF239, LIMA1, ACSF3, NME2, MAN2C1, LYSMD4, ERC2, EXOSC2, PLEKHH2, CS, HBP1,
PRICKLE4, SH2D6, GPR19, DPY19L4, GTSE1, TP53, KLHL27, SNUPN, IRS4, RNF149, DSTYK, FAM3C, EFCAB14, APPBP2, ZNF221, DST, C5orf34, SGK1, MLX, SAMD9, ANKFY1, TTC4, GHR, HARS2, MPHOSPH8,
INTS12, ERMP1, ZC3HC1, TNR, TRIP4, MALSU1, TBC1D9B, NCKAP1L, SMG9, POP4, KLHL20, SMAD4, CC2D2B, HEBP2, AQR, CPM, FOXA1, CLIP1, FBXO28, RHOBTB2, RAB21, MVK, ZNF263, CAPZA1, GLI3,
SSX2IP, PLXDC1, IFT46, DNAJB6, H2BC21, INTS9, PDXK, DYNLT5, GLIS3, MEGF10, KLHL3, MPP7, HINT3, ZNF582, ZNF428, GBA1, PLOD3, SNX14, LENG8, TMEM109, SLCO2A1, MSANTD4, ABCA3, HARS1, VMP1,
VDAC3, SPEN, ZNF684, ANKUB1, HPRT1, MYOM2, PLA2G4A, KHNYN, WDR36, BIRC7, TRAPPC3, TMEM177, ZNFX1, SF1, CSDE1, ZNF354B, RPL37, XCR1, GFM2, PPM1K, TMEM167B, AK6, TIAM1, TUBA1B, EXOSC3,
PHF12, RND1, RAD17, TMED2, STARD10, TP53BP1, RO60, BBS9, TICRR, LAMA4, KIFC3, GULP1, GNAL, TNFRSF10B, MTF2, MTFMT, HAPLN2, LIPG, AP3S2, SQSTM1, KLF15, CUL3, MTPN, CENPL, SERINC1,
GPATCH3, NDUFAF1, TNRC6A, MAP6D1, UPF2, MAPT, WNT8A, GSTCD, TENT5D, NR2E3, TNN, KAT8, RBBP7, SCMH1, AVIL, RERE, ACOT9, GATB, DENND2C, TLCD1, ADA, PTMS, PNP, C1orf159, DOHH,
RPL36, GABPB2, UTP3, GPRC5A, BACH1, EPB41L2, UGP2, BCL9, PCYT2, GTPBP2, LRP10
